Organism: Xenopus laevis
Source: Alliance of Genome Resources disease annotations
Evidence codes: IEA electronic annotation

Associated genes (2):
- fbxo28.L (F-box protein 28 L homeolog): implicated via orthology, IEA based on FBXO28 (Hsa)
- fbxo28.S (F-box protein 28 S homeolog): implicated via orthology, IEA based on FBXO28 (Hsa)

Disease: developmental and epileptic encephalopathy 100
A developmental and epileptic encephalopathy characterized by onset of variable types of seizures in the first months or years of life preceded by global developmental delay that has material basis in heterozygous mutation in the FBXO28 gene on chromosome 1q42.
Identifier: DOID:0070386
Synonyms: DEE100; early infantile epileptic encephalopathy 100; FBXO28-RELATED CONDITION
Parent terms: is a autosomal dominant disease; is a developmental and epileptic encephalopathy
